endoplasmic reticulum signal sequence receptor activity
Xenopus tropicalis, Gene Ontology annotations

Binding to an endoplasmic reticulum signal peptide, a short stretch of amino acids found in a protein that acts as a signal to localize the protein to the endoplasmic reticulum.

Identifier: GO:0030942
Synonyms: ER signal peptide binding
Parent terms: is a signal sequence receptor activity
Aspect: molecular function
Evidence codes: IBA biological aspect of ancestor; IEA electronic annotation

Genes annotated directly (3):
- srp14 (signal recognition particle 14kDa): enables, IEA
- srp54 (signal recognition particle 54kDa): enables, IBA
- srp68 (signal recognition particle 68kDa): enables, IEA
